osteoblast day5
Mus musculus, Enrichr library Mouse Gene Atlas

Set type: genes expressed above or below average in a tissue or tissue sample
Resource: http://biogps.org/downloads/

Genes (175):
Ptk2, Pax1, Dock1, Col2a1, Aen, Rnf2, Chrng, Nsg1, Ptchd4, Lrrc56, Ccnd2, Col11a1, Mical2, Ccn1, AU022697, Tmem200a, Pdlim5, Slc2a10, P3h1, Fbxo17, Gdnf, 4931429P17Rik, Loxl4, Ncam1, Twist1,
Myog, Ccnyl1, Col5a2, Pmepa1, Dnajc25, Smurf2, 2410018L13Rik, Osmr, Pard6g, Msx2, Acvr1, A830029E22Rik, Rab23, Ywhag, Ptk7, Il6st, Tnfaip6, Glce, Csf1, Ereg, Pcgf2, Atl3, Chsy3, Socs6, F3,
Foxd1, Arhgap29, Hapln1, Col5a1, Vgll3, Fzd7, Snai1, 2610034E01Rik, Serpine1, Igfbp2, Tdrd3, Rtl3, Ptx3, Cemip, Ankrd27, Id3, Spry4, Prr32, Cthrc1, Rbfox1, Fkbp10, Rbfox2, Kat6a, LOC100503882, C130021I20Rik,
Ier5l, Serpinf1, Med14, Gadd45g, Aebp1, Bicd2, Cxcl14, Timp1, Sema3e, Klhl21, Loxl2, Tnn, Mymk, Itgav, Prrx2, Crlf1, Csgalnact1, Slc35f6, Thbs1, Sulf1, Fgf2, Bmper, 3110062G12Rik, Efnb2, Plod3,
Fbln2, Samd4, Glipr2, Ehd2, Myh3, Nog, Il11, Vasn, Ctxnd1, Obsl1, Exoc4, Nfatc4, Ssr4, Tbl1x, Qng1, Lpar4, Txnl1, Prrx1, Slc20a1, Slit3, Ccn2, Tnfrsf10b, Skic3, Extl3, Ccn5,
Wls, Unc5b, Ryk, Megf6, Tpbg, Arhgef40, Loxl3, A630023A22Rik, Grem2, Otog, 4631422I05Rik, 5830442K09Rik, Efemp2, Il1rl2, Tnc, Sdc2, Acan, Slc35a2, Kctd11, Mgmt, Tmtc3, Zbtb1, Disp1, Cyp20a1, Lats2,
Mir100hg, Rgs16, Zyx, Unc5c, Lox, Septin2, Ppfibp1, Ephb2, Il7, Lrrc71, Eda, Btbd19, Efna5, Cyb5r1, Hhipl1, Lrrc17, Atp8b2, Gpc6, Hbegf, Fam135a, 9230114K14Rik, Auh, Vcl, Galnt10, Has2
